type B pancreatic cell proliferation
Gallus gallus, Gene Ontology annotations

The multiplication or reproduction of pancreatic B cells, resulting in the expansion of an pancreatic B cell population. Pancreatic B cell are cells of the pancreas that secrete insulin.

Identifier: GO:0044342
Synonyms: pancreatic B cell proliferation; pancreatic beta cell proliferation
Parent terms: is a epithelial cell proliferation
Aspect: biological process
Evidence codes: IEA electronic annotation; ISS sequence or structural similarity

Genes annotated directly (3):
- SERPINB1 (serpin family B member 1): involved in, IEA
- BGLAP (bone gamma-carboxyglutamate protein): involved in, ISS
- CCN3 (cellular communication network factor 3): involved in, IEA
